microRNA set: JADE3
Species: Homo sapiens
Database: miEAA, miRTarBase mature

microRNAs (24):
- hsa-miR-4699-5p
- hsa-miR-5582-5p
- hsa-miR-4662a-5p
- hsa-miR-7110-3p
- hsa-miR-4709-3p
- hsa-miR-30a-5p
- hsa-miR-7-5p
- hsa-miR-484
- hsa-miR-6809-3p
- hsa-miR-30d-5p
- hsa-miR-193b-3p
- hsa-miR-6817-3p
- hsa-miR-3622a-5p
- hsa-miR-4423-3p
- hsa-miR-6833-3p
- hsa-miR-376c-3p
- hsa-miR-30b-5p
- hsa-miR-6873-3p
- hsa-miR-24-3p
- hsa-miR-4768-5p
- hsa-miR-30e-5p
- hsa-miR-21-5p
- hsa-miR-30c-5p
- hsa-miR-493-5p
